# MP:0003308 abnormal cochlear sensory epithelium morphology

Organism: Mus musculus
Source: Enrichr library MGI Mammalian Phenotype 2017
Set type: genes associated with a phenotype

Genes (22):
- Pax2 (paired box 2)
- Slc26a4 (solute carrier family 26, member 4)
- KCNE1B
- Celsr1 (cadherin, EGF LAG seven-pass G-type receptor 1)
- CMAHP
- Fgfr1 (fibroblast growth factor receptor 1)
- Igf1r (insulin-like growth factor I receptor)
- Cdh23 (cadherin related 23 (otocadherin))
- Jag1 (jagged 1)
- Ednrb (endothelin receptor type B)
- Ntrk2 (neurotrophic tyrosine kinase, receptor, type 2)
- Kcnq1 (potassium voltage-gated channel, subfamily Q, member 1)
- Nr2f1 (nuclear receptor subfamily 2, group F, member 1)
- Pcdh15 (protocadherin 15)
- Myo6 (myosin VI)
- Fgfr3 (fibroblast growth factor receptor 3)
- Gbx2 (gastrulation brain homeobox 2)
- Ntrk3 (neurotrophic tyrosine kinase, receptor, type 3)
- Gata3 (GATA binding protein 3)
- Hoxa1 (homeobox A1)
- Fgfr2 (fibroblast growth factor receptor 2)
- Pou4f3 (POU domain, class 4, transcription factor 3)
